Organism: Danio rerio
Source: singleCellBase
Tissue: Pineal Gland

Markers, PMID 31178320 (3):
exorh, gnat1, gngt1

Cell type: Rod-like photoreceptors, Pineal Gland
Papers: Agouti-Related Protein 2 Is a New Player in the Teleost Stress Response System
